Organism: Mus musculus
Source: Mouse Genome Informatics, Mammalian Phenotype annotations of single-gene genotypes (part 2 of 2)

Genes whose perturbation gives this phenotype, continued:
- C2cd3: C2cd3<em1(IMPC)Tcp>/C2cd3<em1(IMPC)Tcp>
- L3mbtl2 (L3MBTL2 polycomb repressive complex 1 subunit): L3mbtl2<tm1.2Haho>/L3mbtl2<tm1.2Haho> PMID:22770845
- Rest: Rest<tm1And>/Rest<tm1And> PMID:9771705
- Zdhhc15: Zdhhc15<Gt(AH0619)Wtsi>/Y
- Rictor (RPTOR independent companion of MTOR, complex 2): Rictor<Gt(RRR347)Byg>/Rictor<Gt(RRR347)Byg> PMID:17141160
- Tet1: Tet1<tm1.1Jae>/Tet1<tm1.1Jae> PMID:21816367
- Mapk14 (mitogen-activated protein kinase 14): Mapk14<tm1Mka>/Mapk14<tm1Mka> PMID:10943842; Mapk14<tm1Mms>/Mapk14<tm1Mms> PMID:10973481; Mapk14<tm1Nbr>/Mapk14<tm1Nbr> PMID:10949032; 1 more
- Flt4: Flt4<Chy>/Flt4<tm1Ali> PMID:11592985; Flt4<tm1Ali>/Flt4<tm1Ali> PMID:9794766
- Sepsecs: Sepsecs<em1(IMPC)Tcp>/Sepsecs<em1(IMPC)Tcp>
- Rb1: Rb1<tm1Mlh>/Rb1<tm1Mlh> PMID:1406937; Rb1<tm2Mlh>/Rb1<tm2Mlh> PMID:1406937
- Zfp148: Zfp148<Gt(XB878)Byg>/Zfp148<Gt(XB878)Byg> PMID:18250154
- Smc6: Smc6<Gt(RRT274)Byg>/Smc6<Gt(RRT274)Byg> PMID:23518413
- Pofut1: Pofut1<tm1Pst>/Pofut1<tm1Pst> PMID:12697902; Pofut1<tm1.1Ysa>/Pofut1<tm1.1Ysa> PMID:18547789
- Gnpnat1: Gnpnat1<tm1Mak>/Gnpnat1<tm1Mak> PMID:11013212
- Dlg5: Dlg5<tm1b(EUCOMM)Wtsi>/Dlg5<tm1b(EUCOMM)Wtsi>
- Rev3l: Rev3l<tm1Rwd>/Rev3l<tm1Rwd> PMID:11050392
- Zfp296: Zfp296<tm1Miya>/Zfp296<tm1Miya> PMID:28963472
- Fgf3 (fibroblast growth factor 3): Fgf3<tm1Mrc>/Fgf3<tm1Mrc> PMID:8223243
- Gdi2: Gdi2<Gt(S1-11F1)Sor>/Gdi2<Gt(S1-11F1)Sor> PMID:35689892
- Zic3: Zic3<tm1Bca>/Y PMID:23184148; Zic3<tm1Bca>/Zic3<tm1Bca> PMID:23184148; Zic3<tm1Bca>/Zic3<tm1Bca> PMID:11959836; 4 more
- Mthfd2: Mthfd2<tm1b(EUCOMM)Wtsi>/Mthfd2<tm1b(EUCOMM)Wtsi>
- Tmed2: Tmed2<99J>/Tmed2<99J> PMID:20178780
- Pcnp: Pcnp<em1(IMPC)Mbp>/Pcnp<em1(IMPC)Mbp>
- Thap1: Thap1<em1(IMPC)J>/Thap1<em1(IMPC)J>
- Smo: Smo<tm1Amc>/Smo<tm1Amc> PMID:19549984; Smo<rgsc2073>/Smo<rgsc2073> PMID:25760946
- Dars1: Dars1<Gt(Ayu17-9366)Tgjp>/Dars1<Gt(Ayu17-9366)Tgjp> PMID:27816769
- Stk11: Stk11<tm1.1Jish>/Stk11<tm1.1Jish> PMID:12060709
- Tgfbr3 (transforming growth factor, beta receptor III): Tgfbr3<em1(IMPC)Mbp>/Tgfbr3<em1(IMPC)Mbp>
- Golga7 (golgin A7): Golga7<tm1b(KOMP)Wtsi>/Golga7<tm1b(KOMP)Wtsi>
- Map3k20: Map3k20<em1Smun>/Map3k20<em1Smun> PMID:26755636
- Rf: Rf/Rf
- Ptpn9: Ptpn9<tm1Dny>/Ptpn9<tm1Dny> PMID:16330817
- Slc33a1 (solute carrier family 33 (acetyl-CoA transporter), member 1): Slc33a1<tm1.1Lpu>/Slc33a1<tm1.1Lpu> PMID:24828632
- Pgp: Pgp<tm1.2Ango>/Pgp<tm1.2Ango> PMID:27731369
- Nup133: Nup133<mermaid>/Nup133<mermaid> PMID:18539113
- Pcgf6: Pcgf6<tm1.2Hko>/Pcgf6<tm1.2Hko> PMID:28304275
- l4Jus30: l4Jus30/l4Jus30 PMID:19267930
- Cep20: Cep20<tm1.1(KOMP)Vlcg>/Cep20<tm1.1(KOMP)Vlcg> PMID:33686659
- Dhx29: Dhx29<tm1.1(KOMP)Vlcg>/Dhx29<tm1.1(KOMP)Vlcg>
- Ppp1r35: Ppp1r35<tm1.1(KOMP)Vlcg>/Ppp1r35<tm1.1(KOMP)Vlcg> PMID:32628936; Ppp1r35<tm1.1(KOMP)Vlcg>/Ppp1r35<tm1.1(KOMP)Vlcg>
- Dph1: Dph1<tm1Bhr>/Dph1<tm1Bhr> PMID:14744934; Dph1<tm1Bhr>/Dph1<tm2Bhr> PMID:14744934; Dph1<tm2Bhr>/Dph1<tm2Bhr> PMID:14744934
- l11Jus18: l11Jus18/l11Jus18 PMID:12955145
- Mirc5: Mirc5<tm1Jae>/Mirc5<tm1Jae> PMID:21844366
- Brk1: Brk1<Gt(DC0002)Wtsi>/Brk1<Gt(DC0002)Wtsi> PMID:20861187
- Rpl29: Rpl29<tm1Udel>/Rpl29<tm1Udel> PMID:17195189
- Got2: Got2<em1(IMPC)Mbp>/Got2<em1(IMPC)Mbp>; Got2<em1(IMPC)Mbp>/Got2<+>
- Ep300 (E1A binding protein p300): Ep300<tm1Dli>/Ep300<tm1Dli> PMID:9590171
- Med23: Med23<tm1Berk>/Med23<tm1Berk> PMID:19417216
- Pak4: Pak4<tm1Amin>/Pak4<tm1Amin> PMID:19464366
- Braf: Braf<tm1.1Sva>/Braf<tm1.1Sva> PMID:17396120; Braf<tm1.1Wds>/Braf<tm1.1Wds> PMID:17396120; Braf<tm2.2Urr>/Braf<tm2.2Urr> PMID:23505473
- Sfmbt2 (Scm-like with four mbt domains 2): Sfmbt2<em1(IMPC)Mbp>/Sfmbt2<+>
- Kctd10: Kctd10<tm1.2Zji>/Kctd10<tm1.2Zji> PMID:25401743
- Ptk2 (PTK2 protein tyrosine kinase 2): Ptk2<tm1.2Guan>/Ptk2<tm1.2Guan> PMID:15967814; Ptk2<tm1Heen>/Ptk2<tm1Heen> PMID:19776009
- Pmm2: Pmm2<tm1.1Cknr>/Pmm2<tm2.1Cknr> PMID:22157680
- Parva: Parva<tm1Ref>/Parva<tm1Ref> PMID:19798050
- Hba (hemoglobin alpha chain complex): Hba<b2(th)>/Hba<b2(th)> PMID:7450330; Hba<b3(th)>/Hba<b3(th)> PMID:7450330
- Pard3: Pard3<tm1.1Shoh>/Pard3<tm1.1Shoh> PMID:16510507
- Ilk: Ilk<tm10.1Ref>/Ilk<tm10.1Ref> PMID:23658024
- G3bp1 (G3BP stress granule assembly factor 1): G3bp1<tm1Tazi>/G3bp1<tm1Tazi> PMID:16166649
- Fbxw8: Fbxw8<tm1Kei>/Fbxw8<tm1Kei> PMID:16880526
- T: T<Tg(MT2A-Myc)137Misu>/T<Tg(MT2A-Myc)137Misu> PMID:10723731
- Mtor: Mtor<tm1.1Koz>/Mtor<tm1.1Koz> PMID:15485918; Mtor<flat>/Mtor<flat> PMID:10079223; Mtor<flat>/Mtor<flat> PMID:11707573
- Nfe2l1: Nfe2l1<tm1Ywk>/Nfe2l1<tm1Ywk> PMID:9501099
- Itga3: Itga3<em1(IMPC)Mbp>/Itga3<em1(IMPC)Mbp>
- Cdan1: Cdan1<tm1b(KOMP)Wtsi>/Cdan1<+>
- Tgfbr1 (transforming growth factor, beta receptor I): Tgfbr1<tm1Karl>/Tgfbr1<tm1Karl> PMID:11285230; Tgfbr1<tm1Spo>/Tgfbr1<tm1Spo> PMID:16344855
- Pdhb: Pdhb<em1(IMPC)Bay>/Pdhb<em1(IMPC)Bay>
- Cops3: Cops3<tm1Jrl>/Cops3<tm2Jrl> PMID:12972600
- Actr5: Actr5<tm2b(EUCOMM)Wtsi>/Actr5<tm2b(EUCOMM)Wtsi>
- Ubp1: Ubp1<tm1Jmc>/Ubp1<tm1Jmc> PMID:15282311
- Hyls1 (HYLS1, centriolar and ciliogenesis associated): Hyls1<em1(IMPC)Tcp>/Hyls1<em1(IMPC)Tcp>
- Smn1: Smn1<tm1Msd>/Smn1<tm1Msd> PMID:9275227
- Dync2i1: Dync2i1<em1(IMPC)Tcp>/Dync2i1<em1(IMPC)Tcp>
- Lig1: Lig1<tm1Dwm>/Lig1<tm1Dwm> PMID:8696349
- Cdkn1c: Cdkn1c<tm1Kat>/Cdkn1c<+> PMID:19276117
- Tedc1: Tedc1<em1(IMPC)Tcp>/Tedc1<+>; Tedc1<em1(IMPC)Tcp>/Tedc1<em1(IMPC)Tcp>
- Wdr59: Wdr59<tm1b(EUCOMM)Wtsi>/Wdr59<tm1b(EUCOMM)Wtsi>
- Ttbk2: Ttbk2<tm1Dral>/Ttbk2<tm1Dral> PMID:21548880
- Grb10: Grb10<tm1.1Fuis>/Grb10<+> PMID:19174477
- Men1: Men1<tm1Ctre>/Men1<tm1Ctre> PMID:11158604
- Pigq: Pigq<tm2b(EUCOMM)Wtsi>/Pigq<tm2b(EUCOMM)Wtsi>
- Rasip1: Rasip1<tm1.1Oncl>/Rasip1<tm1.1Oncl> PMID:21396893
- Alg8: Alg8<em1(IMPC)J>/Alg8<em1(IMPC)J>
- Trip12: Trip12<tm1Jyan>/Trip12<tm1Jyan> PMID:22028794
- Kdm6a: Kdm6a<tm1.2Afst>/Y PMID:23365460; Kdm6a<tm1.2Afst>/Kdm6a<tm1.2Afst> PMID:23365460
- Eef1d: Eef1d<em1(IMPC)Mbp>/Eef1d<em1(IMPC)Mbp>
- Aff4: Aff4<tm1Nosa>/Aff4<tm1Nosa> PMID:16024815; Aff4<em1(IMPC)Mbp>/Aff4<em1(IMPC)Mbp>
- Gadd45gip1: Gadd45gip1<tm1Kong>/Gadd45gip1<tm1Kong> PMID:18200042
- Anln: Anln<em1(IMPC)Bay>/Anln<em1(IMPC)Bay>
- Prkci: Prkci<tm1Ltg>/Prkci<tm1Ltg> PMID:23690951; Prkci<tm2.1(Prkcz)Ltg>/Prkci<tm2.1(Prkcz)Ltg> PMID:23690951; Prkci<tm1.1Rfar>/Prkci<tm1.1Rfar> PMID:23690951
- Calu: Calu<em1(IMPC)Tcp>/Calu<em1(IMPC)Tcp>
- l4Jus29: l4Jus29/l4Jus29 PMID:19267930
- Med16: Med16<tm1b(KOMP)Wtsi>/Med16<tm1b(KOMP)Wtsi>
- Smg6 (SMG6 nonsense mediated mRNA decay factor): Smg6<tm1.2Zqw>/Smg6<tm1.2Zqw> PMID:25770585
- Itga5: Itga5<tm1Hyn>/Itga5<tm1Hyn> PMID:7508365; Itga5<tm2.1Hyn>/Itga5<tm2.1Hyn> PMID:20570943
- Pagr1a: Pagr1a<tm1Kaig>/Pagr1a<tm1Kaig> PMID:24633704
- Cybb: Cybb<tm1Din>/? PMID:32655758
- Pkm: Pkm<em1(IMPC)Bay>/Pkm<+>
- Cdh2: Cdh2<tm1Hyn>/Cdh2<tm1Hyn> PMID:9015265
- Nobox: Nobox<tm1.1(KOMP)Vlcg>/Nobox<+>
- Rad51d: Rad51d<tm1Jcs>/Rad51d<tm1Jcs> PMID:10705376
- Ift46: Ift46<tm1Cnu>/Ift46<tm1Cnu> PMID:25722189
- Ptpn12: Ptpn12<tm1Mtr>/Ptpn12<tm1Mtr> PMID:17070019; Ptpn12<tm1b(NCOM)Mfgc>/Ptpn12<tm1b(NCOM)Mfgc>
- Paics: Paics<em1(IMPC)Mbp>/Paics<+>
- Uchl5: Uchl5<Gt(OST447189)Lex>/Uchl5<Gt(OST447189)Lex> PMID:21048919
- Xrcc2: Xrcc2<tm1Jtk>/Xrcc2<tm1Jtk> PMID:11118202
- Kdm2a: Kdm2a<tm1d(KOMP)Mtok>/Kdm2a<tm1d(KOMP)Mtok> PMID:25463925
- P4hb: P4hb<tm1b(KOMP)Wtsi>/P4hb<tm1b(KOMP)Wtsi>
- Ryr2 (ryanodine receptor 2, cardiac): Ryr2<tm1.1Hta>/Ryr2<tm1.1Hta> PMID:9628868
- Cnot10: Cnot10<em1(IMPC)J>/Cnot10<em1(IMPC)J>
- Slc25a32: Slc25a32<em3Liliu>/Slc25a32<em3Liliu> PMID:35727412
- Psmg1: Psmg1<tm1b(KOMP)Wtsi>/Psmg1<+>
- Ccdc93: Ccdc93<em1(IMPC)J>/Ccdc93<em1(IMPC)J>
- E2f4: E2f4<tm1Lees>/E2f4<tm1Lees> PMID:10983976
- Taf13: Taf13<em1(IMPC)J>/Taf13<em1(IMPC)J> PMID:38593904
- Abi1: Abi1<tm1Pen>/Abi1<tm1Pen> PMID:21173240; Abi1<tm1.2Lko>/Abi1<tm1.2Lko> PMID:21482783
- Nr6a1 (nuclear receptor subfamily 6, group A, member 1): Nr6a1<tm1b(EUCOMM)Wtsi>/Nr6a1<tm1b(EUCOMM)Wtsi>
- Trappc4: Trappc4<em1(IMPC)Bay>/Trappc4<+>
- Cycs: Cycs<tm1Wlm>/Cycs<tm1Wlm> PMID:10830166
- Steep1: Steep1<Gt(AW0613)Wtsi>/Y
- Btaf1: Btaf1<m1Fme>/Btaf1<m1Fme> PMID:21419221; Btaf1<Gt(RRF308)Byg>/Btaf1<Gt(RRF308)Byg> PMID:21419221
- Notch2: Notch2<tm1Yha>/Notch2<tm1Yha> PMID:10393120; Notch2<tm1Grid>/Notch2<tm1Grid> PMID:11171333; Notch2<tm2Grid>/Notch2<tm2Grid> PMID:16397869; 1 more
- Ptpn23: Ptpn23<Gt(YHB130)Byg>/Ptpn23<Gt(YHB130)Byg> PMID:19378249
- Fgfr2: Fgfr2<tm1Cxd>/Fgfr2<tm1Cxd> PMID:9435295
- Tiprl: Tiprl<tm1.1(KOMP)Vlcg>/Tiprl<tm1.1(KOMP)Vlcg>
- Cdc25a: Cdc25a<tm1.1Hpw>/Cdc25a<tm1.1Hpw> PMID:19273838
- Map4k4: Map4k4<tm1Eys>/Map4k4<tm1Eys> PMID:11290295
- Slc19a1: Slc19a1<tm1Gold>/Slc19a1<tm1Gold> PMID:11266438
- Mterf3: Mterf3<tm1.2Lrsn>/Mterf3<tm1.2Lrsn> PMID:17662942
- Rttn: Rttn<em1(IMPC)Tcp>/Rttn<em1(IMPC)Tcp>
- Nup54: Nup54<em1(IMPC)Bay>/Nup54<em1(IMPC)Bay>
- Cpox: Cpox<Rbc16>/Cpox<Rbc16> PMID:28600349
- Tgfbr2: Tgfbr2<tm1Mmt>/Tgfbr2<tm1Mmt> PMID:8873772
- Mrpl41: Mrpl41<em1(IMPC)Bay>/Mrpl41<em1(IMPC)Bay>
- Emg1: Emg1<tm1.1Btr>/Emg1<tm1.1Btr> PMID:25708872
- Fbxl19: Fbxl19<tm1.2Hko>/Fbxl19<tm1.2Hko> PMID:29809150
- Dlx3: Dlx3<em1(IMPC)Mbp>/Dlx3<+>
- Cdnf: Cdnf<tm1Uhb>/Cdnf<tm1Uhb> PMID:31783118
- Bptf: Bptf<Gt(A012C04)Wrst>/Bptf<Gt(A012C04)Wrst> PMID:18794365
- Hus1: Hus1<tm1Led>/Hus1<tm1Led> PMID:10921903; Hus1<tm1.1Rsw>/Hus1<tm1.1Rsw> PMID:15919177; Hus1<tm1Led>/Hus1<tm1Led> PMID:15919177
- H2-Oa: H2-Oa/Brd2<Tg(otx2-lacZ)F5pImat>/H2-Oa/Brd2<Tg(otx2-lacZ)F5pImat> PMID:22885183
- Dnmt3b: Dnmt3b<tm1Enl>/Dnmt3b<tm1Enl> PMID:10555141; Dnmt3b<em1(IMPC)Mbp>/Dnmt3b<em1(IMPC)Mbp>
- Vhl: Vhl<tm1Bjg>/Vhl<tm1Bjg> PMID:9651579
- Rbms1: Rbms1<tm1Hiro>/Rbms1<tm1Hiro> PMID:11737267
- Mef2c: Mef2c<tm1Eno>/Mef2c<tm1Eno> PMID:9162005; Mef2c<tm1.1Jjs>/Mef2c<tm1.1Jjs> PMID:16106363
- Ddx11: Ddx11<tm1Jiml>/Ddx11<tm1Jiml> PMID:17611414
- Ipo9: Ipo9<em1(IMPC)Bay>/Ipo9<em1(IMPC)Bay>
- Eif4g2: Eif4g2<tm1Yam>/Eif4g2<tm1Yam> PMID:11032820
- Lgr4: Lgr4<Gt(LST020)Byg>/Lgr4<Gt(LST020)Byg> PMID:18424556
- Trim33: Trim33<tm1.1Vk>/Trim33<tm1.1Vk> PMID:18543301
- Slc20a1: Slc20a1<tm1.2Cmg>/Slc20a1<tm1.2Cmg> PMID:19882669; Slc20a1<tm1.2Lbek>/Slc20a1<tm1.2Lbek> PMID:20161774
- Rheb: Rheb<tm1.1Yelg>/Rheb<tm1.1Yelg> PMID:21321084
- Ddx3x: Ddx3x<tm1.2Lyou>/Y PMID:27179789; Ddx3x<tm1.2Lyou>/Ddx3x<+> PMID:27179789
- Lamtor2: Lamtor2<tm1.2Lah>/Lamtor2<tm1.2Lah> PMID:17178906
- Sass6: Sass6<em1(IMPC)Bay>/Sass6<em1(IMPC)Bay>
- Dcp1a: Dcp1a<em1Ttsu>/Dcp1a<em1Ttsu> PMID:33813271
- Vcan: Vcan<em2(IMPC)Mbp>/Vcan<em2(IMPC)Mbp>
- Slc39a2: Slc39a2<tm1Gka>/Slc39a2<tm1Gka> PMID:17506078
- Nog: Nog<em1(IMPC)Mbp>/Nog<em1(IMPC)Mbp>
- Tcf21 (transcription factor 21): Tcf21<em1(IMPC)Mbp>/Tcf21<+>
- Pdpk1: Pdpk1<tm2Ejm>/Pdpk1<tm2Ejm> PMID:15116068
- Zfp503: Zfp503<em1(IMPC)Mbp>/Zfp503<em1(IMPC)Mbp>
- Carnmt1: Carnmt1<em1Yshk>/Carnmt1<em1Yshk> PMID:37612136
- Sptlc1: Sptlc1<em1(IMPC)Bay>/Sptlc1<+>
- Ptprb (protein tyrosine phosphatase receptor type B): Ptprb<tm1Dgen>/Ptprb<tm1Dgen> PMID:16514057
- Rybp: Rybp<tm1Nisa>/Rybp<tm1Nisa> PMID:16055728
- Egr1: Egr1<tm1b(NCOM)Mfgc>/Egr1<tm1b(NCOM)Mfgc>
- Dapk3: Dapk3<tm1b(EUCOMM)Hmgu>/Dapk3<tm1b(EUCOMM)Hmgu>
- Sash1: Sash1<em1(IMPC)Bay>/Sash1<em1(IMPC)Bay>
- Hnrnpu: Hnrnpu<Gt(U3Neo)1Rul>/Hnrnpu<Gt(U3Neo)1Rul> PMID:16022389
- Elp1: Elp1<tm1Id>/Elp1<tm1Id> PMID:22046433; Elp1<tm1.1Id>/Elp1<tm1.1Id> PMID:22046433
- Elavl1: Elavl1<tm1.2Dkon>/Elavl1<tm1.2Dkon> PMID:19307312; Elavl1<tm1b(EUCOMM)Hmgu>/Elavl1<tm1b(EUCOMM)Hmgu>
- Med13l: Med13l<em1(IMPC)Mbp>/Med13l<em1(IMPC)Mbp>
- Kdm8: Kdm8<tm1.2Tasu>/Kdm8<tm1.2Tasu> PMID:22241836; Kdm8<tm1Tasu>/Kdm8<tm1Tasu> PMID:22241836; Kdm8<Gt(AZ0518)Wtsi>/Kdm8<Gt(AZ0518)Wtsi> PMID:22402282
- Casc3: Casc3<tm1(KOMP)Vlcg>/Casc3<tm1(KOMP)Vlcg> PMID:27780844
- Cnbp: Cnbp<tm1b(KOMP)Wtsi>/Cnbp<tm1b(KOMP)Wtsi>
- Smad5: Smad5<tm1Cxd>/Smad5<tm1Cxd> PMID:10079220; Smad5<tm1Zuk>/Smad5<tm1Zuk> PMID:10079226
- Rnf31: Rnf31<tm1b(KOMP)Wtsi>/Rnf31<+>; Rnf31<tm1b(KOMP)Wtsi>/Rnf31<tm1b(KOMP)Wtsi>
- Brd4: Brd4<Gt(pGT1.8TM)ST132Nimr>/Brd4<+> PMID:11997514
- Sumo2: Sumo2<tm1Weiy>/Sumo2<tm1Weiy> PMID:24891386
- Nmnat2: Nmnat2<em1(IMPC)Mbp>/Nmnat2<em1(IMPC)Mbp>
- Dlc1: Dlc1<Gt(XE082)Byg>/Dlc1<Gt(XE082)Byg> PMID:20199662
- Cnnm2: Cnnm2<tm1.1(KOMP)Vlcg>/Cnnm2<tm1.1(KOMP)Vlcg>
- P4ha1: P4ha1<tm1Jomy>/P4ha1<tm1Jomy> PMID:17135260
- C1qbp: C1qbp<tm1.1Tuch>/C1qbp<tm1.1Tuch> PMID:22904065
- Erg: Erg<mld2>/Erg<mld2> PMID:18500345
- Wdr48 (WD repeat domain 48): Wdr48<Gt(CSD197)Byg>/Wdr48<Gt(CSD197)Byg> PMID:24001775
- Ace (angiotensin I converting enzyme): Ace<tm1.1(KOMP)Vlcg>/Ace<+>; Ace<tm1.1(KOMP)Vlcg>/Ace<tm1.1(KOMP)Vlcg>
- B4galt5: B4galt5<em1(IMPC)Tcp>/B4galt5<+>; B4galt5<em1(IMPC)Tcp>/B4galt5<em1(IMPC)Tcp>
- Ino80d: Ino80d<tm1b(EUCOMM)Wtsi>/Ino80d<tm1b(EUCOMM)Wtsi>
- Mycn: Mycn<tm1Par>/Mycn<tm1Par> PMID:1459449
- Tpt1: Tpt1<tm1.1Atel>/Tpt1<tm1.1Atel> PMID:18274553
- Ccnc: Ccnc<tm1.2Pisc>/Ccnc<tm1.2Pisc> PMID:25344755
- Kat7: Kat7<tm1.2Avo>/Kat7<tm1.2Avo> PMID:21149574
- Arid3b: Arid3b<tm1Take>/Arid3b<tm1Take> PMID:16530748
- Gcn1: Gcn1<em2Itohk>/Gcn1<em2Itohk> PMID:32324833; Gcn1<em1Itohk>/Gcn1<em1Itohk> PMID:32324833
- Tal1: Tal1<tm1Sho>/Tal1<tm1Sho> PMID:7830794; Tal1<tm1Wehi>/Tal1<tm1Wehi> PMID:7624372
- Rb1cc1: Rb1cc1<em1(IMPC)Mbp>/Rb1cc1<+>; Rb1cc1<em1(IMPC)Mbp>/Rb1cc1<em1(IMPC)Mbp>
- Lmbrd1: Lmbrd1<tm1.1Bvs>/Lmbrd1<tm1.1Bvs> PMID:27061115
- Chrnd (cholinergic receptor, nicotinic, delta polypeptide): Chrnd<em1(IMPC)Mbp>/Chrnd<+>
- Ints10: Ints10<tm1b(KOMP)Wtsi>/Ints10<tm1b(KOMP)Wtsi>
- Paxip1: Paxip1<L5Jcs36>/Paxip1<L5Jcs36> PMID:18710940; Paxip1<tm1Gdr>/Paxip1<tm1Gdr> PMID:18710940
- Dnaaf2: Dnaaf2<tm1.1(KOMP)Vlcg>/Dnaaf2<tm1.1(KOMP)Vlcg> PMID:31107948
- Dad1: Dad1<tm1Kni>/Dad1<tm1Kni> PMID:10336695; Dad1<tm1Kni>/Dad1<+> PMID:10336695; Dad1<tm1Wnt>/Dad1<tm1Wnt> PMID:10720432
- Fgf16: Fgf16<tm1Paca>/Y PMID:18565327
- Mrpl58: Mrpl58<tm1b(EUCOMM)Hmgu>/Mrpl58<tm1b(EUCOMM)Hmgu>
- Mb: Mb<tm1Wlm>/Mb<tm1Wlm> PMID:11304494; Mb<tm1Wlm>/Mb<+> PMID:11304494
- Zfp871: Zfp871<tm1b(EUCOMM)Wtsi>/Zfp871<tm1b(EUCOMM)Wtsi>
- Pign: Pign<em1(IMPC)Mbp>/Pign<em1(IMPC)Mbp>
- Ryk: Ryk<em1(IMPC)Mbp>/Ryk<em1(IMPC)Mbp>
- Thoc6: Thoc6<em5(IMPC)Tcp>/Thoc6<em5(IMPC)Tcp>; Thoc6<em1Schaf>/Thoc6<em1Schaf> PMID:38388531
- Cflar: Cflar<tm1Mak>/Cflar<tm1Mak> PMID:10894163
- Piezo1: Piezo1<Gt(RST343)Byg>/Piezo1<Gt(RST343)Byg> PMID:24958852; Piezo1<tm1a(KOMP)Wtsi>/Piezo1<tm1a(KOMP)Wtsi> PMID:25119035; Piezo1<tm1b(KOMP)Wtsi>/Piezo1<tm1b(KOMP)Wtsi>
- Gapdh: Gapdh<em1(IMPC)Mbp>/Gapdh<+>
- Plpp3: Plpp3<tm1Stw>/Plpp3<tm1Stw> PMID:12925589; Plpp3<tm3.1Stw>/Plpp3<tm3.1Stw> PMID:17610274; Plpp3<tm2Stw>/Plpp3<tm2Stw> PMID:19123136
- Snai1: Snai1<tm1Grid>/Snai1<tm1Grid> PMID:11689706
- Fitm2: Fitm2<tm1.1(KOMP)Vlcg>/Fitm2<tm1.1(KOMP)Vlcg>
- Alas1: Alas1<tm1.1Mym>/Alas1<tm1.1Mym> PMID:20015225
- Nsun4: Nsun4<tm1.2Arte>/Nsun4<tm1.2Arte> PMID:24516400
- Cdh5: Cdh5<tm1Hub>/Cdh5<tm1Hub> PMID:10207135
- Xrn1: Xrn1<em1.1Tya>/Xrn1<em1.1Tya> PMID:34646989
- Taf10: Taf10<tm1.1Lzt>/Taf10<tm1.1Lzt> PMID:12773572
- Jun: Jun<tm6.1(Jund)Wag>/Jun<tm6.1(Jund)Wag> PMID:20300111; Jun<em1(IMPC)Mbp>/Jun<em1(IMPC)Mbp>
- Mrps25: Mrps25<tm1.1(KOMP)Vlcg>/Mrps25<tm1.1(KOMP)Vlcg>
- Myocd: Myocd<tm1Eno>/Myocd<tm1Eno> PMID:12867591; Myocd<tm1(cre)Dzw>/Myocd<tm1(cre)Dzw> PMID:25174608
- l4Jus26: l4Jus26/l4Jus26 PMID:19267930
- Cmtr2: Cmtr2<tm1.1(KOMP)Vlcg>/Cmtr2<tm1.1(KOMP)Vlcg>
- Strip1: Strip1<cin>/Strip1<cin> PMID:29203676
- Srfbp1: Srfbp1<em1(IMPC)J>/Srfbp1<em1(IMPC)J>
- Larp1: Larp1<em1(IMPC)Mbp>/Larp1<em1(IMPC)Mbp>
- Stag1: Stag1<em1(IMPC)Mbp>/Stag1<em1(IMPC)Mbp>
- Mib1: Mib1<tm1Kong>/Mib1<tm1Kong> PMID:16000382
- Ddx10 (DEAD box helicase 10): Ddx10<em1(IMPC)Bay>/Ddx10<+>
- Lrpprc: Lrpprc<Gt(AX0080)Wtsi>/Lrpprc<Gt(AX0080)Wtsi> PMID:21880015
- Nsdhl (NAD(P) dependent steroid dehydrogenase-like): Nsdhl<Bpa-1H>/Y PMID:15639195; Nsdhl<Bpa-8H>/Y PMID:15639195; Nsdhl<Str-1H>/Y PMID:15639195
- Nsmce1: Nsmce1<em1(IMPC)Wtsi>/Nsmce1<em1(IMPC)Wtsi>
- Hira: Hira<tm1Pjs>/Hira<tm1Pjs> PMID:11884616
- Glmn: Glmn<Gt(OST109778)Lex>/Glmn<Gt(OST109778)Lex> PMID:22405651; Glmn<em1(IMPC)Bay>/Glmn<em1(IMPC)Bay>
- Cct5: Cct5<em1(IMPC)Tcp>/Cct5<+>
- Brap: Brap<em1(IMPC)Mbp>/Brap<+>
- Ift88: Ift88<tm1Rpw>/Ift88<tm1Rpw> PMID:10804177; Ift88<tm1.1(KOMP)Vlcg>/Ift88<tm1.1(KOMP)Vlcg>
- Hic2: Hic2<Gt(RRN127)Byg>/Hic2<Gt(RRN127)Byg> PMID:24748541
- Irx1: Irx1<tm1.1(KOMP)Vlcg>/Irx1<tm1.1(KOMP)Vlcg>
- Uggt1: Uggt1<em1(IMPC)Mbp>/Uggt1<em1(IMPC)Mbp>
- Sp2: Sp2<tm1.2Sus>/Sp2<tm1.2Sus> PMID:20221402
- Spint1: Spint1<tm1Bug>/Spint1<tm1Bug> PMID:16983341
- Vrtn: Vrtn<em#Lhhg>/Vrtn<em#Lhhg> PMID:29904281
- Mttp: Mttp<tm1Sgy>/Mttp<tm1Sgy> PMID:9671739
- Prdm1: Prdm1<tm3.1Liz>/Prdm1<tm3.1Liz> PMID:22733990
- Bub1b: Bub1b<tm1.1Hsl>/Bub1b<tm1.1Hsl> PMID:23878276
- Knk: Knk/Knk PMID:19877283
- Eftud2: Eftud2<em2Lajm>/Eftud2<+> PMID:31276534
- Xist: Xist<tm2.1Jae>/Xist<+> PMID:21852535; Xist<tm5.2Nbd>/Xist<+> PMID:21389056
- Ube2c: Ube2c<tm1.1(KOMP)Wtsi>/Ube2c<tm1.1(KOMP)Wtsi>; Ube2c<tm1.1(KOMP)Wtsi>/Ube2c<+>
- Chd7: Chd7<em1Jiao>/Chd7<em1Jiao> PMID:33127760
- Morc2a: Morc2a<em1(IMPC)Wtsi>/Morc2a<em1(IMPC)Wtsi>
- Rrn3: Rrn3<tm1.2Igt>/Rrn3<tm1.2Igt> PMID:15989966
- Rad9a: Rad9a<tm1.1(KOMP)Wtsi>/Rad9a<tm1.1(KOMP)Wtsi>
- Acvrl1: Acvrl1<tm1Enl>/Acvrl1<tm1Enl> PMID:10716993; Acvrl1<tm1Dgen>/Acvrl1<tm1Dgen> PMID:22783020; Acvrl1<tm2.2Spo>/Acvrl1<tm2.2Spo> PMID:17911384
- Ubxn2a: Ubxn2a<tm1b(EUCOMM)Hmgu>/Ubxn2a<+>; Ubxn2a<tm1b(EUCOMM)Hmgu>/Ubxn2a<tm1b(EUCOMM)Hmgu>
- Lias: Lias<nehe>/Lias<nehe> PMID:20450902; Lias<nehe>/Lias<tm1Mae> PMID:20450902
- Pcnt: Pcnt<em1(IMPC)Mbp>/Pcnt<em1(IMPC)Mbp>
- Gtf2i: Gtf2i<Gt(XE029)Byg>/Gtf2i<Gt(XE029)Byg> PMID:19109438
- Brca1: Brca1<tm1Arge>/Brca1<tm1Arge> PMID:9171368; Brca1<tm1Mak>/Brca1<tm1Mak> PMID:8674108; Brca1<tm1Whl>/Brca1<tm1Whl> PMID:8698242; 2 more
- St14: St14<tm1.1(KOMP)Vlcg>/St14<tm1.1(KOMP)Vlcg>
- Etv2: Etv2<Gt(141.1H7)Cmhd>/Etv2<Gt(141.1H7)Cmhd> PMID:19129488; Etv2<tm1Dlim>/Etv2<tm1Dlim> PMID:18462699
- Tasor (transcription activation suppressor): Tasor<MommeD6>/Tasor<MommeD6> PMID:24781204; Tasor<MommeD20>/Tasor<MommeD20> PMID:24781204
- Rif1: Rif1<Gt(XT0278)Wtsi>/Rif1<Gt(XT0278)Wtsi> PMID:23333305
- Slc35b4 (solute carrier family 35, member B4): Slc35b4<tm1.1(KOMP)Vlcg>/Slc35b4<tm1.1(KOMP)Vlcg>; Slc35b4<tm1.1(KOMP)Vlcg>/Slc35b4<+>
- Hand2os1: Hand2os1<em1Eno>/Hand2os1<em1Eno> PMID:27783597
- Ddx21: Ddx21<em1(IMPC)Bay>/Ddx21<em1(IMPC)Bay>
- Ptbp1: Ptbp1<tm1Msol>/Ptbp1<tm1Msol> PMID:21423341
- Enpp2: Enpp2<tm1.1Whm>/Enpp2<tm1.1Whm> PMID:16782887; Enpp2<tm1.1Vart>/Enpp2<tm1.1Vart> PMID:20079728
- Bicral: Bicral<Gt(M019E03)Wrst>/Bicral<Gt(M019E03)Wrst>
- Hand2: Hand2<tm1Dsr>/Hand2<tm1Dsr> PMID:9671575; Hand2<tm1Dsr>/Hand2<tm1Dsr> PMID:9171826; Hand2<tm1.2Zllr>/Hand2<tm1.2Zllr> PMID:20386744
- Gapvd1: Gapvd1<em1(IMPC)Mbp>/Gapvd1<+>
- Gjb3: Gjb3<tm1.1(KOMP)Vlcg>/Gjb3<tm1.1(KOMP)Vlcg>
- Naa50: Naa50<em1(IMPC)Mbp>/Naa50<+>
- Champ1: Champ1<em1(IMPC)Mbp>/Champ1<em1(IMPC)Mbp>
- Dld: Dld<tm1Ptl>/Dld<tm1Ptl> PMID:9405644
- Mcl1: Mcl1<em1(IMPC)Mbp>/Mcl1<+>
- Rprd2: Rprd2<em1(IMPC)J>/Rprd2<em1(IMPC)J>
- Itgb1 (integrin beta 1 (fibronectin receptor beta)): Itgb1<tm1Ehi>/Itgb1<tm1Ehi> PMID:11980921
- Ppard: Ppard<tm1Dsvg>/Ppard<tm1Dsvg> PMID:16581799; Ppard<tm1.1Rev>/Ppard<tm1.1Rev> PMID:11756685
- Rpl38: Rpl38<Ts>/Rpl38<+>; Rpl38<Ts>/Rpl38<Ts> PMID:7373273; Rpl38<Ts>/Rpl38<+> PMID:465735
- Esrp1: Esrp1<em1(IMPC)Mbp>/Esrp1<+>; Esrp1<em1(IMPC)Mbp>/Esrp1<em1(IMPC)Mbp>
- Fanca: Fanca<tm1.1Wong>/Fanca<tm1.1Wong> PMID:12913077
- Coq7: Coq7<tm1Hek>/Coq7<tm1Hek> PMID:11585841
- Dph3: Dph3<tm1Lepp>/Dph3<tm1Lepp> PMID:16648478
- Polb: Polb<tm1Koy>/Polb<tm1Koy> PMID:10716939
- Psph: Psph<tm1a(EUCOMM)Hmgu>/Psph<tm1a(EUCOMM)Hmgu> PMID:29539633
- Slc39a4: Slc39a4<tm1Gka>/Slc39a4<+> PMID:17483098
- Amot: Amot<tm1Bhr>/Amot<tm1Bhr> PMID:12676095; Amot<tm1Bhr>/Y PMID:12676095
- Sox2: Sox2<em1(IMPC)Mbp>/Sox2<+>
- Mgat1: Mgat1<tm1Pst>/Mgat1<tm1Pst> PMID:8290590
- Ddx6: Ddx6<em1.2Ysa>/Ddx6<em1.2Ysa> PMID:36197846
- Med1: Med1<tm1Jkr>/Med1<tm1Jkr> PMID:10747854; Med1<tm1Mpk>/Med1<tm1Mpk> PMID:14500757
- Daxx: Daxx<tm1Maul>/Daxx<tm1Maul> PMID:15252119
- Apela: Apela<tm1.2Brre>/Apela<tm1.2Brre> PMID:28663440
- Lrp1: Lrp1<tm1Her>/Lrp1<tm1Her> PMID:1423604
- Zfat: Zfat<em1(IMPC)Ccpcz>/Zfat<em1(IMPC)Ccpcz>
- Polr1d: Polr1d<em1(IMPC)J>/Polr1d<em1(IMPC)J> PMID:33022126
- Sugp1: Sugp1<em1(IMPC)Mbp>/Sugp1<+>
- Eif4h (eukaryotic translation initiation factor 4H): Eif4h<tm1b(EUCOMM)Wtsi>/Eif4h<tm1b(EUCOMM)Wtsi>
- Grhl2: Grhl2<Gt(E115B04)Wrst>/Grhl2<Gt(E115B04)Wrst> PMID:20978075; Grhl2<Gt(RRU622)Byg>/Grhl2<Gt(RRU622)Byg> PMID:20978075; Grhl2<m1Nisw>/Grhl2<m1Nisw> PMID:21377456; 1 more
- Eif5b: Eif5b<em1(IMPC)J>/Eif5b<em1(IMPC)J>
- Rnh1: Rnh1<tm1Rall>/Rnh1<tm1Rall> PMID:29408805
- Efl1: Efl1<em1(IMPC)Bay>/Efl1<em1(IMPC)Bay>
- Tubgcp4: Tubgcp4<tm1Rzh>/Tubgcp4<tm1Rzh> PMID:31209365
- Ptprj: Ptprj<tm1Taka>/Ptprj<tm1Taka> PMID:12588999
- Cenpa: Cenpa<tm2Khac>/Cenpa<tm2Khac> PMID:12906131
- Cox18: Cox18<em1(IMPC)J>/Cox18<em1(IMPC)J>
- Smad4: Smad4<m4Mag>/Smad4<tm1Cxd> PMID:12432092; Smad4<m4Mag>/Smad4<m4Mag> PMID:12432092; Smad4<E6sad>/Smad4<E6sad> PMID:12557227
- Peg10: Peg10<tm1Fuis>/Peg10<+> PMID:16341224
- Mtap: Mtap<em1(IMPC)Mbp>/Mtap<em1(IMPC)Mbp>
- Wt: Wt/Wt PMID:5814491
- Cep83 (centrosomal protein 83): Cep83<tm1.1(KOMP)Vlcg>/Cep83<tm1.1(KOMP)Vlcg>
- Hk2: Hk2<tm1Laak>/Hk2<tm1Laak> PMID:10428828
- Fgd1: Fgd1<em1(IMPC)Tcp>/Y
- Klf8: Klf8<Gt(AD0932)Wtsi>/Y
- Igf2: Igf2<tm1Wrk>/Igf2<+> PMID:12087403; Igf2<tm1Snha>/Igf2<+> PMID:21148188
- Aloxe3: Aloxe3<em1(IMPC)Mbp>/Aloxe3<em1(IMPC)Mbp>; Aloxe3<em1(IMPC)Mbp>/Aloxe3<+>
- Etv6 (ets variant 6): Etv6<tm1Sho>/Etv6<tm1Sho> PMID:9250681
- Tonsl: Tonsl<em1Tjch>/Tonsl<em1Tjch> PMID:30773278
- Slc2a1: Slc2a1<tm1Dcdv>/Slc2a1<tm1Dcdv> PMID:16497725
- Cox7c: Cox7c<tm1b(KOMP)Mbp>/Cox7c<tm1b(KOMP)Mbp>
- Bicra (BRD4 interacting chromatin remodeling complex associated protein): Bicra<em1Hzhg>/Bicra<em1Hzhg> PMID:36745292; Bicra<em2Hzhg>/Bicra<em2Hzhg> PMID:36745292
- Wbp11: Wbp11<em1Gcha>/Wbp11<+> PMID:33276377
- Eif3m: Eif3m<tm1Nju>/Eif3m<tm1.1Nju> PMID:24003236
- Mtfmt: Mtfmt<em1Heb>/Mtfmt<em1Heb> PMID:36983072
- Flrt3: Flrt3<tm2Kln>/Flrt3<tm2Kln> PMID:19056886
- Esrrb: Esrrb<tm1Vgi>/Esrrb<tm1Vgi> PMID:9285590
- Pcgf1: Pcgf1<tm1.1(KOMP)Vlcg>/Pcgf1<tm1.1(KOMP)Vlcg>
- Acaca: Acaca<tm1.1Jkus>/Acaca<tm1.1Jkus> PMID:17210641
- Commd1 (COMM domain containing 1): Commd1<tm1Bvds>/Commd1<tm1Bvds> PMID:17371845
- Sufu: Sufu<tm1Aeb>/Sufu<tm1Aeb> PMID:16155214; Sufu<tm1b(KOMP)Wtsi>/Sufu<tm1b(KOMP)Wtsi>
- Zc3h13: Zc3h13<em1(IMPC)J>/Zc3h13<em1(IMPC)J>
- Crebbp: Crebbp<tm1Sis>/Crebbp<tm1Sis> PMID:10906457
- Slk: Slk<Gt(BC0415)Wtsi>/Slk<Gt(BC0415)Wtsi> PMID:24868594; Slk<em1(IMPC)Bay>/Slk<+>
- Apex1: Apex1<tm1Djc>/Apex1<tm1Djc> PMID:9806499
- Ube2l3: Ube2l3<m1Hrb>/Ube2l3<m1Hrb> PMID:8901595
- Tfrc: Tfrc<tm1Nca>/Tfrc<tm1Nca> PMID:10192390
- Ehmt1: Ehmt1<tm1Yshk>/Ehmt1<tm1Yshk> PMID:15774718
- Chp1: Chp1<em1(IMPC)Tcp>/Chp1<+>; Chp1<em1(IMPC)Tcp>/Chp1<em1(IMPC)Tcp>
- Arc: Arc<tm1Amt>/Arc<tm1Amt> PMID:10727859
- Fadd: Fadd<tm1Mak>/Fadd<tm1Mak> PMID:9506948
- Sox7: Sox7<tm1.1Dsco>/Sox7<tm1.1Dsco> PMID:22723016
- Psmd4: Psmd4<tm2.1Smta>/Psmd4<tm2.1Smta> PMID:17646385
- Prdm15: Prdm15<tm1a(EUCOMM)Wtsi>/Prdm15<tm1a(EUCOMM)Wtsi> PMID:31950080
- Ptpmt1: Ptpmt1<tm1Ckq>/Ptpmt1<tm1Ckq> PMID:21986498
- Sdr9c7 (4short chain dehydrogenase/reductase family 9C, member 7): Sdr9c7<em1(IMPC)Mbp>/Sdr9c7<+>
- Tmem70: Tmem70<tm1a(KOMP)Wtsi>/Tmem70<tm1a(KOMP)Wtsi> PMID:28173120; Tmem70<em2(IMPC)Bay>/Tmem70<+>; Tmem70<em2(IMPC)Bay>/Tmem70<em2(IMPC)Bay>
- Cops5: Cops5<tm1Fxc>/Cops5<tm1Fxc> PMID:20802511
- Fbxw11: Fbxw11<tm1Nakay>/Fbxw11<tm1Nakay> PMID:26240281
- Stx1a: Stx1a<tm1Gwz>/Stx1a<tm1Gwz> PMID:18713622
- Frs2: Frs2<tm3Scl>/Frs2<tm3Scl> PMID:15870281
- Htr2b (5-hydroxytryptamine (serotonin) receptor 2B): Htr2b<tm1Lum>/Htr2b<tm1Lum> PMID:10944220
- Gnl3: Gnl3<Gt(S4-4B1)Sor>/Gnl3<Gt(S4-4B1)Sor> PMID:22689653
- Ovol2: Ovol2<tm1Sito>/Ovol2<tm1Sito> PMID:17573777
- Hacd2: Hacd2<tm1b(EUCOMM)Hmgu>/Hacd2<tm1b(EUCOMM)Hmgu> PMID:36693621
- Tsc1: Tsc1<tm1.1Djk>/Tsc1<tm1.1Djk> PMID:11875047
- Myl2: Myl2<tm1(Hand1)Tana>/Myl2<+> PMID:15143159
- Dpy30: Dpy30<tm1a(KOMP)Wtsi>/Dpy30<tm1a(KOMP)Wtsi> PMID:25805847
- Csnk2b: Csnk2b<tm1.2Bb>/Csnk2b<tm1.2Bb> PMID:12529396
- Ndufs7: Ndufs7<tm1b(EUCOMM)Hmgu>/Ndufs7<+>; Ndufs7<tm1b(EUCOMM)Hmgu>/Ndufs7<tm1b(EUCOMM)Hmgu>
- Plcg1: Plcg1<tm1Gcrp>/Plcg1<tm1Gcrp> PMID:9096335; Plcg1<tm2Gcrp>/Plcg1<tm2Gcrp> PMID:9096335
- Med31: Med31<l11Jus15>/Med31<l11Jus15> PMID:12955145; Med31<l11Jus15>/Med31<l11Jus15> PMID:20347762
- Ddx18: Ddx18<em1(IMPC)Bay>/Ddx18<+>
- Ankmy2: Ankmy2<em1(IMPC)Bay>/Ankmy2<+>
- Cxadr: Cxadr<em1(IMPC)Mbp>/Cxadr<em1(IMPC)Mbp>
- Alppl2: Alppl2<tm1Jlm>/Alppl2<tm1Jlm> PMID:10767088
- Bmp8b: Bmp8b<tm1Blh>/Bmp8b<tm1Blh> PMID:10894154
- Rad9b: Rad9b<tm1Lieb>/Rad9b<tm1Lieb> PMID:20842695
- Scrib: Scrib<tm1b(NCOM)Mfgc>/Scrib<tm1b(NCOM)Mfgc>
- Mrpl44 (mitochondrial ribosomal protein L44): Mrpl44<em1(IMPC)J>/Mrpl44<em1(IMPC)J> PMID:32376682
- Ndufaf8: Ndufaf8<em1(IMPC)Bay>/Ndufaf8<em1(IMPC)Bay>; Ndufaf8<em1(IMPC)Bay>/Ndufaf8<+>
- Tmem100: Tmem100<tm1.1Ysai>/Tmem100<tm1.1Ysai> PMID:22783020
- Ncor2: Ncor2<em1(IMPC)Mbp>/Ncor2<+>
- Gjc1: Gjc1<tm1.2(Gjd2)Kwi>/Gjc1<tm1.2(Gjd2)Kwi> PMID:20930146
- Arhgef12: Arhgef12<tm1b(KOMP)Wtsi>/Arhgef12<+>; Arhgef12<tm1b(KOMP)Wtsi>/Arhgef12<tm1b(KOMP)Wtsi>
- Slc12a5: Slc12a5<em1(IMPC)Mbp>/Slc12a5<+>
- F3: F3<tm1Jld>/F3<tm1Jld> PMID:8692802; F3<tm1Gjb>/F3<tm1Gjb> PMID:8781413; F3<tm1Fct>/F3<tm1Fct> PMID:24879059

Phenotype: embryonic growth retardation
slow or limited development during the embryonic period (sensu Mus: up to E14, or the completion of organogenesis)
Identifier: MP:0003984
Synonyms: delayed embryonic development
Parent terms: is a abnormal embryo development; is a abnormal embryonic growth/weight/body size; is a prenatal growth retardation
